Organism: Danio rerio
Source: Gene Ontology annotations
Aspect: cellular component
Evidence codes: ISS sequence or structural similarity

Genes annotated directly (1):
- dnajc19 (DnaJ heat shock protein family (Hsp40) member C19): located in, ISS

GO term: matrix side of mitochondrial inner membrane
The leaflet of a mitochondrial inner membrane that faces the matrix, including any protein embedded in, attached to, or peripherally associated with it.
Identifier: GO:0099617
Parent terms: is a lumenal side of membrane; part of mitochondrial inner membrane
